# positive regulation of membrane tubulation

Organism: Canis lupus familiaris
Source: Gene Ontology annotations
Aspect: biological process
Evidence codes: IEA electronic annotation

Any process that activates or increases the frequency, rate or extent of membrane tubulation.

Genes annotated directly (2):
- ATP10A (ATPase phospholipid transporting 10A (putative)): involved in, IEA
- ASAP1 (ArfGAP with SH3 domain, ankyrin repeat and PH domain 1): involved in, IEA

Identifier: GO:1903527
Synonyms: positive regulation of plasma membrane tubulation; up regulation of membrane tubulation; up regulation of plasma membrane tubulation; up-regulation of membrane tubulation; up-regulation of plasma membrane tubulation; upregulation of membrane tubulation
Parent terms: is a positive regulation of cellular component organization; is a regulation of membrane tubulation
Regulates: positively regulates plasma membrane tubulation
